exo-alpha-sialidase activity
Rattus norvegicus, Gene Ontology annotations

Catalysis of the hydrolysis of alpha-(2->3)-, alpha-(2->6)-, alpha-(2->8)-glycosidic linkages of terminal sialic residues in oligosaccharides, glycoproteins, glycolipids, colominic acid and synthetic substrates.

Identifier: GO:0004308
Parent terms: is a alpha-sialidase activity
Aspect: molecular function
Evidence codes: EXP inferred from experiment; IBA biological aspect of ancestor; IDA direct assay; IEA electronic annotation; ISO sequence orthology; ISS sequence or structural similarity

Genes annotated directly (4):
- Neu1 (neuraminidase 1): enables, IDA PMID:2393382; IEA; IBA; ISO
- Neu2 (neuraminidase 2): enables, IDA PMID:15710387; EXP PMID:8253770; IEA; ISS; 2 more
- Neu3 (neuraminidase 3): enables, IEA; ISS; IBA; ISO
- Neu4 (neuraminidase 4): enables, IEA; ISO
